Organism: Homo sapiens
Source: Probes & Drugs

Targets (7):
- CHRNA2 (cholinergic receptor nicotinic alpha 2 subunit): biochemical pActivity 7.68
- CHRNA3 (cholinergic receptor nicotinic alpha 3 subunit): biochemical pActivity 6.32
- CHRNA4 (cholinergic receptor nicotinic alpha 4 subunit): biochemical pActivity 8.72
- CHRNA5 (cholinergic receptor nicotinic alpha 5 subunit): biochemical pActivity 8.19
- CHRNA7 (cholinergic receptor nicotinic alpha 7 subunit): biochemical pActivity 5.05
- SLC6A2 (solute carrier family 6 member 2): biochemical pActivity 5.73
- SLC6A3 (solute carrier family 6 member 3): biochemical pActivity 5.27

Compound: Lobeline
